microRNA set: regulation of cell adhesion
Species: Mus musculus
Database: miEAA, miRPathDB GO Biological process mature

microRNAs (7):
mmu-miR-1960, mmu-miR-378a-3p, mmu-miR-152-3p, mmu-miR-3086-3p, mmu-miR-148b-3p, mmu-miR-125b-2-3p, mmu-miR-148a-3p
